response to platinum ion
Homo sapiens, Gene Ontology annotations

Any process that results in a change in state or activity of a cell or an organism (in terms of movement, secretion, enzyme production, gene expression, etc.) as a result of a platinum stimulus.

Identifier: GO:0070541
Synonyms: response to platinum
Parent terms: is a response to metal ion
Aspect: biological process
Evidence codes: IEA electronic annotation

Genes annotated directly: involved in, IEA (4):
- FECH (ferrochelatase)
- UROS (uroporphyrinogen III synthase)
- ALAD (aminolevulinate dehydratase)
- ALAS1 (5'-aminolevulinate synthase 1)
